beta-N-acetylhexosaminidase activity
Arabidopsis thaliana, Gene Ontology annotations

Catalysis of the hydrolysis of terminal non-reducing N-acetyl-D-hexosamine residues in N-acetyl-beta-D-hexosaminides.

Identifier: GO:0004563
Parent terms: is a hexosaminidase activity
Aspect: molecular function
Evidence codes: IBA biological aspect of ancestor; IDA direct assay; IEA electronic annotation

Genes annotated directly (3):
- HEXO1 (beta-hexosaminidase 1): enables, IDA PMID:17644627; IEA; IBA
- HEXO2 (beta-hexosaminidase 2): enables, IDA PMID:17644627; IEA; IBA
- HEXO3 (beta-hexosaminidase 3): enables, IDA PMID:17644627; IEA; IBA
